# sma-3 (Dwarfin sma-3)

Organism: Caenorhabditis elegans
Source: TFLink, small- and large-scale evidence

Targets (1042):
aakb-2, aakg-5, aat-3, abhd-3.2, abtm-1, acdh-11, acdh-13, acin-1, acl-1, acl-6, aco-2, acox-1.1, acs-19, act-1, act-2, act-3, adm-4, adr-1, agef-1, agl-1, agt-2, ahsa-1, ain-1, aipl-1, air-2,
ajm-1, aka-1, akap-17A, akt-2, alg-1, alg-5, algn-14, algn-5, algn-6, alh-1, alh-9, allo-1, amt-4, ani-1, apb-1, apm-1, app-1, aps-1, aps-3, aqp-9, ari-1.4, arp-11, arrd-19, arv-1, arx-7,
asb-2, asg-2, atad-3, atf-6, atg-18, atg-9, atg9, atp-1, atp-3, atp-5, attf-2, attf-3, atx-2, baf-1, bag-1, bath-36, bath-42, bcl-7, best-14, bir-1, bli-6, bmy-1, brc-1, btf-1, C51G7.1,
cacn-1, cah-4, calu-2, cap-1, cap-2, cav-2, cbp-1, ccch-1, ccch-3, ccf-1, cct-1, cct-2, cct-6, cct-7, cdc-14, cdc-48.1, cdc-6, cdc-73, cdk-5, cdk-9, cdl-1, cdo-1, cebp-1, cebp-2, cec-3,
cec-5, ced-5, ced-9, cee-1, ceh-20, ceh-38, cel-1, cept-2, cest-5.1, cgh-1, chaf-2, chch-3, chk-1, chmp-7, chst-1, cids-2, cJTB-like, cku-80, clc-2, clec-104, clec-126, clec-53, clec-57, clpp-1, cls-2,
clsp-1, clu-1, cnc-2, cnk-1, cnnm-2, cnp-3, coa-3, cogc-2, cogc-4, col-2, col-38, col-63, col-71, col-72, col-8, copz-1, cox-10, cox-14, cox-5A, cox-5B, cox-6A, cox-6B, cox-6C, cpf-1, cpf-2,
cpi-1, cpn-3, cpr-3, cpsf-1, cpt-2, crh-1, crml-1, csb-1, csc-1, csn-1, ctf-4, cul-4, cup-14, cup-2, cwc-15, cyc-2.1, cye-1, cyld-1, cyn-1, cyn-10, cyn-3, cyn-4, cyn-7, cyp-13A5, cyp-29A2,
czw-1, dad-1, daf-15, daf-22, dagl-2, dao-5, dbt-1, ddp-1, ddx-15, ddx-19, ddx-23, dgat-2, dhhc-4, dhhc-7, dhs-1, dhs-25, dhs-28, dhs-8, dhs-9, din-1, dlc-1, dld-1, dnc-2, dnc-3, dnj-10,
dnj-11, dnj-13, dnj-14, dnj-19, dnj-22, dnj-28, dnj-7, dnj-9, dnsn-1, dod-21, dot-1.1, dpy-10, dpy-23, dpy-27, dpy-6, dpyd-1, drr-2, dsh-2, dvc-1, dyn-1, eaf-1, ears-2, eas-1, ech-1.2, ech-5,
ech-6, edc-4, eef-1A.1, eef-1B.1, eef-1B.2, eef-1G, eef-2, eel-1, efl-1, egas-1, egg-5, egl-27, egl-30, ego-2, eif-2Bbeta, eif-3.B, eif-3.C, eif-3.E, eif-3.I, eif-3.J, eif-6, ekl-1, ekl-4, ekl-6, elb-1,
elt-1, elt-3, emb-1, emb-4, emc-6, emr-1, enpl-1, ent-6, enu-3.1, eor-2, epg-7, epn-1, erfa-3, erh-1, erm-1, ess-2, etr-1, exo-1, exoc-7, exos-3, exos-8, exos-9, farl-11, fars-1, fat-3,
fau-1, fbxa-90, fbxb-58, fbxb-85, fbxc-23, fbxc-29, fipr-17, fkb-1, fkb-6, fkh-7, fln-2, fmo-5, frg-1, fubl-2, fum-1, fust-1, fzo-1, gbh-2, gcc-1, gcn-1, gfi-3, gfm-1, git-1, glit-1, glo-4,
glr-6, glrx-10, gly-9, gmps-1, gna-1, gob-1, gpap-1, gpd-3, grk-1, grld-1, gsp-2, gss-1, gst-27, gst-42, gst-9, gstk-1, gsy-1, gtbp-1, gtsf-1, hach-1, haf-3, hat-1, hcp-6, hda-1, hda-11,
hda-6, hel-1, hex-3, hgo-1, his-1, his-2, his-24, his-3, his-4, his-48, hlh-30, hmg-1.1, hmgs-1, hpo-9, hpr-17, hpr-9, hrpa-1, hrpf-2, hrpk-1, hrpu-1, hrpu-2, hsp-1, hsp-3, hsp-6, hsp-60,
hsp-90, hsr-9, hst-2, hst-6, htz-1, hxk-2, hxk-3, hyls-1, icd-2, idh-2, idhg-1, ife-2, ife-3, ifet-1, iff-2, ify-1, ikke-1, ile-2, ima-1, ima-2, imb-1, immt-1, imp-2, imp-3, ins-39,
ints-1, ints-4, ints-5, ipla-3, ipla-6, isw-1, isy-1, itsn-1, jhdm-1, jmjc-1, jmjd-1.2, jmjd-4, jtr-1, jun-1, kars-1, kat-1, kbp-4, kel-3, kin-1, kle-2, klp-18, knl-3, ksr-2, kup-1, kvs-3,
kynu-1, larp-1, lbp-9, lcmt-1, lec-4, lem-2, lem-4, let-630, lgc-25, lgc-52, lig-4, lin-13, lin-23, lin-28, lin-35, lin-38, lin-39, lin-40, lin-46, lin-53, lin-54, lin-59, lin-7, lin-9, lips-11,
lmtr-3, lpd-2, lpd-7, lpd-9, lpr-3, lron-10, lsm-1, lsy-13, lsy-2, maa-1, madf-11, madf-6, madf-9, mak-1, mak-2, malt-1, mans-3, mask-1, math-33, mau-2, mbk-1, mboa-2, mboa-7, mcm-10, mcm-2,
mcm-4, mcrs-1, mcu-1, mdf-1, mdh-2, mdt-1.2, mdt-18, mdt-19, mdt-22, mdt-6, mdt-8, mek-5, mekk-3, mel-26, mel-46, memb-1, mes-2, mesp-1, met-1, metl-1, mev-1, mex-1, mib-1, mics-1, mif-3,
mif-4, mig-5, misc-1, mlcd-1, mlt-3, mma-1, mmab-1, mog-4, mpdu-1, mppb-1, mpz-3, mpz-5, mrck-1, mre-11, mrg-1, mrp-3, mrpl-1, mrpl-12, mrpl-17, mrpl-18, mrpl-23, mrpl-28, mrpl-37, mrpl-40, mrpl-44,
mrpl-45, mrpl-47, mrpl-49, mrpl-55, mrps-16, mrps-17, mrps-21, mrps-24, mrps-28, mrps-31, mrps-35, mrps-7, mrt-2, mtcu-2, mtm-3, mtm-5, mua-6, mup-4, myrf-1, mys-1, nac-1, nap-1, nas-10, nasp-2, natc-1,
nbet-1, ndc-80, ndk-1, nduf-2.2, ndx-6, nep-26, nex-1, nfi-1, nfx-1, nhl-2, nhr-104, nhr-119, nhr-121, nhr-135, nhr-142, nhr-178, nhr-237, nhr-25, nhr-255, nhr-256, nhr-291, nhr-32, nhr-34, nhr-47, nhr-57,
nhr-58, nhr-68, nhr-78, nhr-79, nhx-5, nifk-1, nipi-3, nlp-27, nlp-4, nmad-1, nog-1, nol-10, nol-56, nol-58, nola-3, nos-3, npp-13, npp-14, npp-22, npp-3, npp-6, npp-8, nra-2, nrd-1, nrde-2,
nrde-4, nsf-1, nspc-17, nspe-8, ntl-11, nucb-1, nuo-1, nurf-1, nxf-1, oac-14, ogdh-2, ogt-1, ora-1, osgl-1, otub-2, pabp-2, pafo-1, pah-1, pak-2, panl-3, paqr-1, par-2, pas-1, pas-3, pas-4,
pas-5, pash-1, pbrm-1, pbs-1, pbs-2, pbs-3, pbs-7, pcaf-1, pcmd-1, pcn-1, pcp-1, pde-12, pdhk-2, pdi-2, pdi-3, pdi-6, peb-1, perm-3, pfd-1, pfd-3, pfd-4, pfd-5, pfd-6, pfs-2, phb-2,
phf-14, phip-1, phm-2, pig-1, piit-1, pinn-1, pix-1, pkd-2, plp-2, plrg-1, pms-2, pmt-1, pola-1, polh-1, ppgn-1, pph-4.1, ppk-3, ppm-1.A, ppm-1.G, ppm-2, pptr-2, pqbp-1.1, pqn-20, pqn-21, pqn-41,
pqn-42, pqn-59, pqn-70, pqn-80, pqn-87, praf-3, pri-2, prk-2, pro-3, prp-19, prp-8, prpf-4, psf-2, ptr-6, puf-9, pyk-2, rab-14, rab-18, rab-7, rack-1, rad-54.L, rad-54.L2, rae-1, ragc-1, ran-3,
ran-5, rbbp-5, rbc-2, rbg-1, rbg-2, rbg-3, rbm-25, rbm-28, rbm-3.1, rbm-3.2, rbm-39, rbm-5, rcor-1, rde-2, rde-4, rfc-4, rfl-1, rfp-1, rga-8, rha-1, rheb-1, rhy-1, rib-2, rict-1, ril-1,
riok-2, rme-4, rnf-1, rnf-121, rnh-2, rnp-2, rol-3, rom-4, romo-1, rpa-2, rpac-19, rpb-11, rpb-3, rpb-7, rpl-10a, rpl-11.2, rpl-12, rpl-13, rpl-14, rpl-15, rpl-17, rpl-18, rpl-18A, rpl-21, rpl-22,
rpl-23, rpl-23A.2, rpl-24, rpl-26, rpl-28, rpl-29, rpl-3, rpl-31, rpl-32, rpl-35, rpl-35A, rpl-36, rpl-36A, rpl-37A, rpl-38, rpl-39, rpl-4, rpl-41.2, rpl-5, rpl-7A, rpl-9, rpn-11, rpn-5, rpoa-12, rps-10,
rps-12, rps-13, rps-14, rps-15, rps-15A, rps-17, rps-19, rps-20, rps-21, rps-24, rps-27, rps-27A, rps-28, rps-29, rps-3, rps-3A, rps-4, rps-6, rps-9, rpsa-1, rpt-1, rpt-2, rsd-3, rsl-24D1, rsp-3,
rsp-5, rsp-6, rsp-7, rsp-8, rsr-1, rsu-1, ruvb-1, ruvb-2, sacm-1L, san-1, sar-1, sas-4, sas-5, scc-1, scc-2, scd-1, scl-2, sco-1, scpl-3, scyl-1, sdc-2, sdha-1, sds-22, sec-15, sec-24.1,
sec-3, sec-61.B, seip-1, sel-10, serp-1.1, set-16, set-2, set-21, set-26, set-4, sftb-1, shc-1, simr-1, sip-1, sir-2.2, ska-1, ska-3, slc-25A37, slc-36.5, slrp-1, sly-1, sma-2, smc-3, smc-5, smg-8,
smgl-2, smo-1, smr-1, sms-2, smu-1, smu-2, snb-1, snpc-3.4, snr-1, snr-3, snr-4, snr-6, snrp-40.1, snt-2, snu-23, snx-1, snx-13, snx-3, sod-4, somi-1, sop-2, sop-3, sor-3, sorf-1, spas-1,
spat-2, spc-1, spcs-2, spcs-3, spd-1, spd-5, spe-39, spe-46, spe-48, spk-1, spn-4, spr-2, sqd-1, sqv-3, sre-23, srh-16, srh-2, srh-76, sri-5, SRP54, srpa-68, srpa-72, srz-62, srz-97, ssb-1,
sti-1, stl-1, str-176, sucl-1, suco-1, sup-17, sup-35, supr-1, sur-2, swp-1, sws-1, swsn-3, swsn-6, syf-2, sym-4, symk-1, sys-1, syx-5, szy-20, taf-10, taf-11.3, taf-12, taf-4, tag-123, tag-124,
tag-151, tag-266, tag-267, tag-280, tag-281, tag-322, tag-325, tag-340, tag-342, tag-353, tag-52, tag-72, tars-1, tasp-1, tatn-1, tbb-1, tbc-14, tbc-6, tbcd-1, tbg-1, tdo-2, teg-1, tftc-1, thoc-5, thoc-7,
timm-17B.1, timm-23, tin-13, tin-9.1, tir-1, tlp-1, tmed-10, tofu-1, top-2, tpa-1, tpp-2, tra-4, trap-2, trap-3, trap-4, tre-1, trm-2A, trpp-9, trr-1, try-3, try-5, tsn-1, ttc-36, ttc-37, ttc-4,
ttc-7, ttll-4, ttr-41, tub-2, tufm-2, twf-2, txdc-9, txt-5, tyr-3, uaf-2, uba-2, uba-5, ubc-12, ubc-25, ubc-3, ubc-6, ubc-7, ubh-4, ubl-5, ubq-2, ubql-1, ubr-4, ubxn-2, ubxn-3, ucr-1,
ucr-2.1, ucr-2.2, ufd-3, uggt-1, uggt-2, ugt-11, ugt-13, ugt-20, ugt-49, ugt-58, ugt-64, ugt-9, ugtp-1, umps-1, unc-112, unc-115, unc-23, unc-59, unc-85, ung-1, uri-1, urm-1, usp-3, usp-39, usp-48,
utp-20, vab-10, vbh-1, vdac-1, vha-1, vha-12, vha-13, vha-16, vha-8, vha-9, vhp-1, vig-1, vps-25, vps-39, vps-4, vps-51, vps-60, W01C8.5, wapl-1, wdr-46, wdr-5.3, wee-1.3, wip-1, wrb-1, wrm-1,
wts-1, wve-1, wwp-1, xbp-1, xnd-1, xpf-1, Y74C10AM.1, zfp-1, zfp-3, zip-1, zip-11, zip-4, zipt-1, zipt-11, zipt-9, ztf-7, zwl-1
